Set: Yolk sac tumor
Species: Homo sapiens
Database: Enrichr library Rare Diseases GeneRIF Gene Lists
Set type: genes associated with a disease
Resource: https://www.ncbi.nlm.nih.gov/gene/about-generif

Genes (97):
MIR371A MCL1 CRIPTO ST14 EPCAM PTEN AURKB RUNX1 BRCA1 UTF1 IL34 BRAF CDX2 YAP1 NAPSA MIR367 EGFR FASN GATA6 SPRY4 TP63 HNF1B GATA4 MED15 SALL4
SOX17 NKX2-5 MME CDKN1B NODAL SOX8 HLA-G TCL1A CCL25 TBXT HMGA2 PDPN MIR373 KRT7 KLF6 KIT APC ZBTB16 KITLG FAS PAX8 GDF3 MUC16 PAK1 RUNX3
HDAC9 FOLH1B PDGFRA AFP SOX2 JMJD6 ALCAM PARP1 HMGA1 TDRG1 PRAME CFLAR CCR9 POU5F1 PAX2 GFRA1 TFAP2C DNMT3B PTTG1 ESR2 GATA3 LIN28A ALPP PADI4 BRCA2
HAVCR1 ALOX5 CA9 BAK1 EHMT2 KRAS MUC1 MOK SLC2A3 AMACR BSG VEGFA KDM3A DDX4 NANOG GPC3 NR5A1 KPNA2 MIR372 GKN2 KRT19 LATS1
